PTP type protein phosphatase
Caenorhabditis elegans, WormEnrichr library InterPro Domains 2019

Set type: genes whose proteins contain a domain or belong to a family

Genes (13):
clr-1 daf-18 dep-1 eak-6 egg-3 egg-4 egg-5 ida-1 ptp-1 ptp-2 ptp-3 ptrg-1 sdf-9
